Organism: Macaca mulatta
Source: Gene Ontology annotations
Aspect: cellular component
Evidence codes: IEA electronic annotation

Genes annotated directly: part of, IEA (6):
- CEP152 (centrosomal protein 152)
- CEP192 (centrosomal protein 192)
- CPAP (centrosome assembly and centriole elongation protein)
- PLK4 (polo like kinase 4)
- SASS6 (SAS-6 centriolar assembly protein)
- STIL (STIL centriolar assembly protein)

GO term: procentriole replication complex
A protein complex that acts as a chaperone or scaffold for centriolar proteins during the maturation of the procentriole. Some of its members may become integrated into the growing centriole. Examples are the CPAP(CENPJ)-STIL complex, CEP192-PLK4 complex or CEP152-PLK4 complex in vertebrates.
Identifier: GO:0120099
Parent terms: is a protein-containing complex; part of cytoplasm
